Gene set: COLO-800
Species: Homo sapiens
Database: Harmonizome dataset GDSC Cell Line Gene Expression Profiles
Set type: cell line
Association: gene-cell line associations by differential expression of gene across cell lines
Measurement: gene expression by microarray

High expression (213):
ACSBG1, RNASE1, XPO4, ROPN1B, FGL2, TNR, KMT2D, MOSPD2, OR2H1, CEP63, CORO2B, SORT1, SRR, MMP15, HUS1, BCAN, MPZ, REV3L, CD200, UBL3, CST8, CITED1, COPG1, ZNF106, TGDS,
ZNF280A, LILRB5, MNS1, PLSCR4, HSPH1, GPR52, SYNM, MBP, PKNOX2, MMP17, PLN, IRS4, NLK, STX8, GRIK3, SLC45A2, MGC40069, ATR, ETV5, PSMD6, DCT, CPN1, ETV3, DIP2C, RXRG,
SENP5, TSPAN14, NCK2, PIK3R4, CSPG4, CLUL1, DAAM2, LOC642236, SERPINA5, TRPM1, TACR2, LARGE1, ASPA, CNTF, ST3GAL5, PCYOX1L, FARP2, UGGT1, TYR, RLBP1, MOXD1, CHL1, PIGA, U2SURP, PLEKHO2,
SLC66A1, CRYL1, PDE1B, SDC3, AKAP6, ZC3H13, NID1, HMG20A, GPX5, MYEF2, ATP1B2, EDNRB, KLHL1, ADCY1, MYO10, CLSTN2, TF, TPM3, PDCD1, MYH10, CNP, PIR, GRIN2D, RPN1, AEBP1,
FOLH1, SNX10, GRIP1, ITM2C, MBD5, HAPLN2, FOXN2, IL25, TNS2, THOC7, C1QTNF3, CDK19, KRT76, PRELP, RNASEL, ATXN3L, SGCD, HIBCH, PPP1R3C, TCAP, COL15A1, PLA2G7, FABP7, GAS7, CYP27A1,
ANTXR1, SNX4, OSTM1, GSN, LONP2, PYCARD, MICAL3, ATP6V1A, GAL3ST4, INPP5F, FXYD1, ITIH5, AVP, LRRTM4, KPNA3, ARNT2, SPART, THBS2, SLC8A1, FEM1B, SEC14L5, SOX1, PHLPP1, PDIA6, KIAA1654,
RNMT, HNF4G, ANKS1A, SLC22A2, SNUPN, TMEM59, SFRP1, USP6, CDH9, GDNF, CCDC33, IFT88, PMP2, SLC5A4, ADAM20, HTR3B, TIMP2, PCDHB11, MTNR1A, SCT, ASTE1, SYNGR1, DLEC1, RPAP1, LARP4,
SPP2, REN, STX7, KCNA10, BBS9, PLP1, TMLHE, ITGB3, AGPAT1, SLCO1B1, ACSL3, NBL1, EMC1, MOG, ACP5, NRIP2, CENPQ, BTBD1, AMD1, SERGEF, GJB1, QPCT, RIPK4, ITGAM, TAF5L,
APOD, SLC6A7, FOXB1, BACE2, LAMA4, WDR7, PSD, HEY2, WBP4, UTP14C, S100B, SOX10, TRIB2

Low expression (171):
ZFPL1, RAB35, TSEN2, CYP1A2, SH2B1, CAPNS1, TRIM66, ZSCAN5A, MLLT10, HOXA7, ITPKC, ELK4, PTBP3, ZNF33B, TAF6L, RBM3, TBL3, CCDC9, CLDN6, DRC8, N4BP2L2-IT2, ARFRP1, CDC37, YAF2, SYTL2,
OGFOD2, PIM1, MED18, ZNF8, LIAS, SPON1, CACNB2, DNAJC4, PRMT1, DPM2, DENND3, JMJD4, ZNF235, GGTLC1, CASP2, ZNF276, GFOD2, ZNHIT2, PDAP1, SLC12A4, KLHL18, MLF2, ABCA11P, MAP4K3, PAPPA,
RPS14, MAGOH, PDK2, SH3GLB2, CACNA2D2, SLC15A2, KRT17, ASH1L, RBFOX1, ERCC4, MARK2, SH2D2A, STAT2, PPP1CA, BTBD7, KIF1A, OLAH, GMIP, SCAF4, NEURL1, ASB8, TRERF1, CNTNAP2, DNA2, KRT24,
CYB5B, BTG2, STX5, P4HTM, TSNAXIP1, CCDC51, PPP1R14B, SET, XIAP, DEAF1, SGPL1, ANKFY1, CIRBP, HLA-DOB, ETV7, RORA, SBNO1, ENTPD1, PVT1, KDM8, RPS5, HOXA9, BPHL, BCKDHA, B3GNT4,
RPL8, OTUB1, TM7SF2, HHIPL2, PTK2B, CRMP1, ARFIP2, QRICH1, GRK2, ZNF576, UBE2I, MEST, DNAAF1, RPS9, BHMT2, THUMPD1, RPL36AL, HRG, IL1R2, ERF, ACSBG2, MAP2K7, SARS2, LEFTY1, DLK2,
TRPC4AP, WAS, PPP4R3A, DDX39A, ZNF197, FIBP, ADH1B, TRAPPC2L, ACBD4, TMEM160, FBP1, SLC2A5, NFKB2, GPR68, ASTN2, MOBP, MRPS12, NSUN6, RPS19, CCDC6, MAST4, ATL2, PEX16, PECAM1, DENND4C,
ADAMTS12, HNRNPA1, MRPS2, FZR1, ZNF688, OGFOD1, CNNM1, DRAP1, SKIL, LOC202181, TAT, ZNF430, CWF19L1, PTPRS, EIF6, SOCS3, NEDD8, ADI1, BMP15, RPL18, ADGRG2
